Organism: Mus musculus
Source: Mouse Genome Informatics, Mammalian Phenotype annotations of single-gene genotypes

Genes whose perturbation gives this phenotype (6):
- Adgrg3 (adhesion G protein-coupled receptor G3): Adgrg3<tm1Zgwg>/Adgrg3<tm1Zgwg> PMID:24113187
- Card11 (caspase recruitment domain family, member 11): Card11<em1Welu>/Card11<em1Welu> PMID:31784498; Card11<em1Welu>/Card11<+> PMID:31784498; Card11<em2Welu>/Card11<em2Welu> PMID:31784498
- Cd79a (CD79A antigen (immunoglobulin-associated alpha)): Cd79a<tm1.1Rsky>/Cd79a<tm1.1Rsky> PMID:21841126
- Niban3 (niban apoptosis regulator 3): Niban3<tm1Jyw>/Niban3<tm1Jyw> PMID:31412363
- Plcg2 (phospholipase C, gamma 2): Plcg2<tm1Jni>/Plcg2<tm1Jni> PMID:12928432
- Ppic (peptidylprolyl isomerase C): Ppic<em1Igc>/Ppic<em1Igc> PMID:33864384

Phenotype: increased transitional stage T2 B cell number
greater number of a type of a transitional stage B cell that has the phenotype surface IgM-positive, surface IgD-postive, CD21-positive, CD23-positive, CD62L-negative, and is located in the splenic B follicles
Identifier: MP:0009925
Synonyms: increased T2 stage B cell number; increased transitional two stage B lymphocyte number; increased transitional two stage B-cell number; increased transitional two stage B-lymphocyte number
Parent terms: is a increased transitional stage B cell number; is a abnormal transitional stage T2 B cell morphology
